# Interstitial matrix

Organism: Homo sapiens
Source: Enrichr library Jensen COMPARTMENTS
Set type: proteins located in a subcellular compartment
Resource: http://compartments.jensenlab.org/

Genes (11):
KAZALD1, VWA1, ABI3BP, EGFLAM, CCDC80, VIT, SMOC2, ADAMTSL4, ECM2, C6orf15, TNC
